Organism: Homo sapiens
Source: Enrichr library Rare Diseases AutoRIF Gene Lists
Set type: genes associated with a disease
Resource: https://amp.pharm.mssm.edu/geneshot/

Genes (232):
AKT1, AKT3, ANG, APC, ARC, ARPIN, ASL, ATM, ATRX, AURKA, BAD, BAP1, BCR, BLID, BMP2, BMP3, BMPR1A, BMPR2, BRAF, BRCA1, BRCA2, BRIP1, BTK, C2, C6,
C7, CALB2, CASP3, CAV1, CCAR2, CCNB1, CD34, CD4, CDH1, CDK1, CDKN1B, CDKN2A, CEACAM5, CFTR, CGA, CHAD, CHEK2, CIT, COL1A1, CPLANE1, CRB3, CREBBP, CTNNB1, CYLD, CYP17A1,
DAXX, DBH, DCC, DHCR7, DICER1, DOCK7, DPT, DROSHA, EBP, EED, EGF, EGFR, EPCAM, ERBB2, ERCC2, FAP, FAU, FGF2, FH, FLCN, FLT4, FOXO3, FOXP3, GAA, GALE,
GAN, GARS1, GDF10, GGT1, GLI2, GLI3, GPC3, HAL, HERC1, HGF, HP, HRAS, HTT, HYLS1, IDE, IHH, IL10, IL10RA, IL10RB, IL7, INTU, IRS1, ITCH, JAK2, KARS1,
KIN, KIT, KLLN, KRAS, KY, LAT, LYN, MAF, MAK, MAL, MALL, MAP2, MAPK1, MAPRE2, MARS1, MC1R, MCC, MDM2, MECP2, MEN1, MINPP1, MKI67, MKKS, MLH1, MMUT,
MNX1, MSH2, MSH6, MT-ND1, MTOR, MUTYH, MYC, MYOG, NEDD4, NEK1, NF1, NF2, NRAS, NSD1, NSF, NTM, OSCAR, PAH, PALB2, PALM, PAM, PAPSS2, PATJ, PAX6, PDGFB,
PGD, PHLPP1, PI3, PIGA, PIK3C2A, PIK3CA, PIK3CB, PIK3R2, PIP, PKD1, PKD2, PLK1, PMS2, POLD1, POMC, PORCN, PRCC, PRKACA, PRKAR1A, PRL, PTCH1, PTEN, PTER, PTH2, RAD51C,
RAD51D, RASA1, RASAL1, RB1, RET, RHEB, RORC, RPTOR, SCD, SDHA, SDHB, SDHC, SDHD, SEC23B, SELL, SHBG, SHH, SLA, SMAD2, SMAD4, SMAD7, SMO, SP2, SPN, SRC,
SRI, STAR, STH, STK11, SUFU, SUV39H1, TAGLN, TAT, TEP1, TF, TFF1, TGFB1, TMEM216, TNF, TNFRSF1A, TNFRSF1B, TP53, TPTE, TSC1, TSC2, TTN, TTPA, TUBB, TUBB1, UBE2L3,
ULK1, USF1, USF2, USF3, VDR, VEGFA, VHL

Gene list: Bannayan-Riley-Ruvalcaba syndrome
